negative regulation of endothelial cell proliferation
Homo sapiens, miEAA, miRPathDB GO Biological process mature

microRNAs (9):
hsa-miR-296-5p, hsa-miR-27b-3p, hsa-miR-27a-3p, hsa-miR-130a-3p, hsa-miR-203a-3p, hsa-miR-199a-3p, hsa-miR-199a-5p, hsa-miR-223-3p, hsa-miR-155-5p
